# resistance to chemicals: decreased (hygromycin B)

Organism: Candida albicans SC5314
Source: Candida Genome Database phenotype annotations

Genes whose perturbation gives this phenotype (16):
- DPM3 (Dpm3p): repressible, heterozygous diploid, classical genetics, partially repressing conditions (doxycyclin) PMID:26299246
- SFP1 (zinc-coordinating transcription factor): null, homozygous diploid, classical genetics PMID:26087243
- MNN14 (Mnn14p): null, homozygous diploid, classical genetics PMID:23886038
- SAC1 (phosphatidylinositol-3-phosphatase): null, homozygous diploid, classical genetics PMID:25575432
- HRD1: null, homozygous diploid, classical genetics PMID:37645016
- AGE3 (Age3p): null, homozygous diploid, classical genetics PMID:20140196; null, homozygous diploid, classical genetics PMID:20700541
- KEX2 (kexin): null, homozygous diploid, classical genetics PMID:32365492
- DOA10: null, homozygous diploid, classical genetics PMID:37645016
- SPT7 (SAGA histone acetyltransferase complex subunit): null, homozygous diploid, classical genetics PMID:35350439
- SPT8: null, homozygous diploid, classical genetics PMID:35350439
- UBC7: null, homozygous diploid, classical genetics PMID:37645016
- VMA6: null, homozygous diploid, classical genetics PMID:29522815
- DPM2 (Dpm2p): repressible, heterozygous diploid, classical genetics, partially repressing conditions (doxycyclin) PMID:26299246
- DPM1 (dolichyl-phosphate beta-D-mannosyltransferase): repressible, heterozygous diploid, classical genetics, partially repressing conditions (doxycyclin) PMID:26299246
- VPH2 (Vph2p): null, homozygous diploid, classical genetics PMID:29522815
- SCH9 (serine/threonine protein kinase): null, homozygous diploid, classical genetics PMID:21335533

Parent terms: is a resistance to chemicals: decreased
